Organism: Homo sapiens
Source: Harmonizome dataset CCLE Cell Line Gene Mutation Profiles
Set type: cell line
Association: gene-cell line associations by mutation of gene in cell line
Measurement: gene mutation by hybrid capture sequencing

Genes (78):
- PMS1 (PMS1 homolog 1, mismatch repair system component)
- FLI1 (Fli-1 proto-oncogene, ETS transcription factor)
- CUBN (cubilin)
- NFATC1 (nuclear factor of activated T cells 1)
- TP63 (tumor protein p63)
- ITPR2 (inositol 1,4,5-trisphosphate receptor type 2)
- PCM1 (pericentriolar material 1)
- CHD1 (chromodomain helicase DNA binding protein 1)
- GUCY2F (guanylate cyclase 2F, retinal)
- HNF1A (HNF1 homeobox A)
- TTN (titin)
- ROR2 (ROR family WNT receptor 2)
- RECQL4 (RecQ like helicase 4)
- NCOA3 (nuclear receptor coactivator 3)
- MAML3 (mastermind like transcriptional coactivator 3)
- TEC (tec protein tyrosine kinase)
- CDKL3 (cyclin dependent kinase like 3)
- PRKDC (protein kinase, DNA-activated, catalytic subunit)
- KDSR (3-ketodihydrosphingosine reductase)
- ABCA3 (ATP binding cassette subfamily A member 3)
- MAP3K14 (mitogen-activated protein kinase kinase kinase 14)
- ETV1 (ETS variant transcription factor 1)
- NOTCH4 (notch receptor 4)
- C1QTNF12 (C1q and TNF related 12)
- CEP43 (centrosomal protein 43)
- VEGFC (vascular endothelial growth factor C)
- RARB (retinoic acid receptor beta)
- CLTCL1 (clathrin heavy chain like 1)
- PTK2B (protein tyrosine kinase 2 beta)
- STAT5A (signal transducer and activator of transcription 5A)
- PAX3 (paired box 3)
- AAK1 (AP2 associated kinase 1)
- CDH11 (cadherin 11)
- OBSCN (obscurin, cytoskeletal calmodulin and titin-interacting RhoGEF)
- AXIN2 (axin 2)
- ILK (integrin linked kinase)
- NR1H2 (nuclear receptor subfamily 1 group H member 2)
- ADGRG4 (adhesion G protein-coupled receptor G4)
- NEK3 (NIMA related kinase 3)
- AURKC (aurora kinase C)
- BMP4 (bone morphogenetic protein 4)
- PLPP5 (phospholipid phosphatase 5)
- PAX5 (paired box 5)
- TXK (TXK tyrosine kinase)
- FN1 (fibronectin 1)
- NPR1 (natriuretic peptide receptor 1)
- CXCL12 (C-X-C motif chemokine ligand 12)
- DST (dystonin)
- PIK3R4 (phosphoinositide-3-kinase regulatory subunit 4)
- PRKCA (protein kinase C alpha)
- GLI1 (GLI family zinc finger 1)
- ARHGDIB (Rho GDP dissociation inhibitor beta)
- ALPK1 (alpha kinase 1)
- MAP3K1 (mitogen-activated protein kinase kinase kinase 1)
- FANCG (FA complementation group G)
- CREB3L2 (cAMP responsive element binding protein 3 like 2)
- MECOM (MDS1 and EVI1 complex locus)
- GUCY2C (guanylate cyclase 2C)
- FMN2 (formin 2)
- KMT2A (lysine methyltransferase 2A)
- MCF2 (MCF.2 cell line derived transforming sequence)
- CACNB2 (calcium voltage-gated channel auxiliary subunit beta 2)
- NCAM1 (neural cell adhesion molecule 1)
- AKAP12 (A-kinase anchoring protein 12)
- NPRL2 (NPR2 like, GATOR1 complex subunit)
- FOXP1 (forkhead box P1)
- ROBO2 (roundabout guidance receptor 2)
- SOS1 (SOS Ras/Rac guanine nucleotide exchange factor 1)
- BCL2A1 (BCL2 related protein A1)
- TLR4 (toll like receptor 4)
- ADAM28 (ADAM metallopeptidase domain 28)
- FGFR3 (fibroblast growth factor receptor 3)
- KLK7 (kallikrein related peptidase 7)
- GRIA3 (glutamate ionotropic receptor AMPA type subunit 3)
- NFIA (nuclear factor I A)
- SULF2 (sulfatase 2)
- HIF1A (hypoxia inducible factor 1 subunit alpha)
- ATP8B1 (ATPase phospholipid transporting 8B1)

Gene set: NH6
A immortal human cell line cell that has the characteristics: Human cell line derived from neroblastoma of adrenal gland. TKG0468(Deposited from Tohoku Univ.). (Cell Line Ontology, CLO_0050089)
